Monocyte Brain Mouse
Mus musculus, Enrichr library CellMarker 2024

Set type: marker genes of a cell type
Resource: http://bio-bigdata.hrbmu.edu.cn/CellMarker/

Genes (10):
Slc25a16 Hp Sell Itga4 FCGR1A Lgals3 Itgax Emilin2 F13a1 Ccr2
